Gene list: De Novo Biosynthesis of Pyrimidine Ribonucleotides WP92
Species: Saccharomyces cerevisiae
Database: YeastEnrichr library WikiPathways 2018
Set type: genes taking part in a curated pathway

Genes (10):
- URA1 (dihydroorotate dehydrogenase)
- URA10 (orotate phosphoribosyltransferase URA10)
- URA2 (bifunctional carbamoylphosphate synthetase/aspartate transcarbamylase)
- URA3 (orotidine-5'-phosphate decarboxylase)
- URA4 (dihydroorotase)
- URA5 (orotate phosphoribosyltransferase URA5)
- URA6 (bifunctional uridylate/adenylate kinase)
- URA7 (CTP synthase URA7)
- URA8 (CTP synthase URA8)
- YNK1 (nucleoside diphosphate kinase)
